Disease: physical symptom
Species: Homo sapiens
Database: DisGeNET, all sources
UMLS: C0679309
Class: Sign or Symptom

Score below 0.1, mostly text-mined (10):
- GRK2 (G protein-coupled receptor kinase 2)
- SARDH (sarcosine dehydrogenase)
- DYRK1A (dual specificity tyrosine phosphorylation regulated kinase 1A)
- GAD1 (glutamate decarboxylase 1)
- NT5E (5'-nucleotidase ecto)
- SRL (sarcalumenin)
- NR1I2 (nuclear receptor subfamily 1 group I member 2)
- PDE10A (phosphodiesterase 10A)
- PACC1 (proton activated chloride channel 1)
- ARSI (arylsulfatase family member I)
